GO term: pyrimidine nucleobase catabolic process
Species: Dictyostelium discoideum
Database: Gene Ontology annotations
Description: The chemical reactions and pathways resulting in the breakdown of pyrimidine nucleobases, 1,3-diazine, organic nitrogenous bases.
Identifier: GO:0006208
Synonyms: pyrimidine base breakdown; pyrimidine base catabolic process; pyrimidine base catabolism; pyrimidine base degradation
Parent terms: is a pyrimidine nucleobase metabolic process; is a nucleobase catabolic process; is a pyrimidine-containing compound catabolic process
Child terms with annotated genes: thymine catabolic process (2); uracil catabolic process (1)
Aspect: biological process
Evidence codes: IBA biological aspect of ancestor; IDA direct assay; IEA electronic annotation

Genes annotated directly (1):
- pyd2 (pyrimidine hydrase): involved in, IDA PMID:12626710; IBA; IEA

Further genes annotated to more specific terms (2):
- mmsdh (methylmalonate-semialdehyde dehydrogenase)
- pyd1 (dihydropyrimidine dehydrogenase)
